GO term: transcription cis-regulatory region binding
Species: Xenopus tropicalis
Database: Gene Ontology annotations
Description: Binding to a specific sequence of DNA that is part of a regulatory region that controls transcription of that section of the DNA. The transcribed region might be described as a gene, cistron, or operon.
Identifier: GO:0000976
Synonyms: transcription regulatory region sequence-specific DNA binding
Parent terms: is a transcription regulatory region nucleic acid binding; is a sequence-specific double-stranded DNA binding
Child terms with annotated genes: RNA polymerase II transcription regulatory region sequence-specific DNA binding (1010); cis-regulatory region sequence-specific DNA binding (866); RNA polymerase III transcription regulatory region sequence-specific DNA binding (5); mitochondrial promoter sequence-specific DNA binding (1); core promoter sequence-specific DNA binding (7); transcription termination site sequence-specific DNA binding (2); intronic transcription regulatory region sequence-specific DNA binding (1); RNA polymerase I transcription regulatory region sequence-specific DNA binding (4); purine-rich negative regulatory element binding (3)
Aspect: molecular function
Further genes annotated only to more specific terms: 1002
Evidence codes: IBA biological aspect of ancestor; IEA electronic annotation; ISS sequence or structural similarity

Genes annotated directly (2):
- foxh1 (forkhead box H1): enables, ISS; IBA
- tbpl2 (TATA-box binding protein like 2): contributes to, IEA

Genes annotated directly: enables, IEA (24):
- ciart (circadian associated repressor of transcription)
- fev (FEV, ETS transcription factor)
- irf1 (interferon regulatory factor 1)
- irf10 (interferon regulatory factor 10)
- irf2 (interferon regulatory factor 2)
- irf3 (interferon regulatory factor 3)
- irf4 (interferon regulatory factor 4)
- irf5 (interferon regulatory factor 5)
- irf6 (interferon regulatory factor 6)
- irf6.2 (interferon regulatory factor 6, gene 2)
- irf7 (interferon regulatory factor 7)
- irf8 (interferon regulatory factor 8)
- irf9 (interferon regulatory factor 9)
- klf15 (KLF transcription factor 15)
- klf15.2 (Kruppel-like factor 15, gene 2)
- mafk (v-maf avian musculoaponeurotic fibrosarcoma oncogene homolog K)
- nr1d2 (nuclear receptor subfamily 1 group D member 2)
- prdm5 (PR domain 5)
- taf3 (TATA-box binding protein associated factor 3)
- tbl1xr1 (transducin (beta)-like 1 X-linked receptor 1)
- tfcp2 (transcription factor CP2)
- tp53 (tumor protein p53)
- tp63 (tumor protein p63)
- tp73 (tumor protein p73)

Genes annotated directly: enables, IEA; IBA (4):
- znf513 (zinc finger protein 513)
- foxn1 (forkhead box N1)
- taf2 (TATA-box binding protein associated factor 2)
- atmin (ATM interactor)

Genes annotated directly: enables, ISS (8):
- pou5f3.2 (POU class 5 homeobox 3, gene 2)
- pou5f3.3 (POU class 5 homeobox 3, gene 3)
- ilf3 (interleukin enhancer binding factor 3)
- irx1 (iroquois homeobox 1)
- cdx1 (caudal type homeobox 1)
- foxc1 (forkhead box C1)
- rfx3 (regulatory factor X3)
- sox7 (SRY-box 7)

Genes annotated directly: enables, IBA (37):
rest, LOC100485062, ahrr, per3, znf827, vsx1, gabpb1, vegfd, foxn4, per1, ahr, LOC116407552, basp1, znf335, bahd1, zup1, LOC101735065, per2, znf142, arid5b, znf462, arid4b, gabpb2, znf674, znf568,
znf519, ankrd35, prdm10, LOC100486155, znf865, ash2l, anks6, cep170, LOC108645524, asb4, arid4a, men1
